positive regulation of skeletal muscle cell differentiation (GO:2001016)
Mus musculus, miEAA, GO Annotations indirect mature

microRNAs (18):
mmu-miR-93-5p mmu-miR-223-3p mmu-miR-324-3p mmu-miR-495-3p mmu-miR-17-5p mmu-miR-106b-5p mmu-miR-20a-5p mmu-miR-142a-3p mmu-miR-327 mmu-miR-24-3p mmu-miR-5101 mmu-miR-155-5p mmu-miR-106a-5p mmu-miR-27b-3p mmu-miR-149-5p mmu-miR-26a-5p mmu-miR-20b-5p mmu-miR-1192
